DisGeNET Gene-Disease Associations
Organism: Homo sapiens
Source: Harmonizome
Gene-disease associations sourced from curated repositories, GWAS catalogues, animal models and the scientific literature

## Encephalitis Lethargica
Genes: ACTB, HLA-A, POTEF

## Corneal Degeneration
Genes: COL8A2, HLA-B, PAX6

## Midface Hypoplasia, Hearing Impairment, Elliptocytosis, And Nephrocalcinosis
Genes: AMMECR1

## Joint Function Disorder
Genes: MMP13, TIMP1

## Leydig Cell Hypoplasia
Genes: FSHR, GTF2A1L, LGR6, LHCGR, STON1-GTF2A1L

## Dextrotransposition Of The Great Arteries
Genes: TBX1

## Knuckle Pads
Genes: CAST, KRT9

## Congenital Shortened Small Intestine
Genes: CLMP

## Long-Segment Aganglionic Megacolon
A type of aganglionic megacolon in which the aganglionic segment extends proximal to the sigmoid. (Human Phenotype Ontology, HP_0011285)
Genes: SOX10

## Prolonged Neuromuscular Block
Genes: BCHE

## Extravascular Hemolysis
Genes: ATP7A, G6PD, HMOX1, HP, SLC40A1, SOD1

## Hypophosphatemic Bone Disease
Genes: AKR1B1, FDXR, SMAD4

## Abnormality Of The Columella
An abnormality of the columella. (Human Phenotype Ontology, HP_0009929)
Genes: ASXL3, SOX11

## Cortical Adenoma Of Kidney
Genes: CDC73

## Orbital Cyst
Genes: PAX2, PTCH1, PTCH2, SUFU

## Intrahepatic Biloma
Genes: F2

## Dermatofibrosis Lenticularis Disseminata, Isolated
Genes: LEMD3

## Distal 17P13.3 Microdeletion Syndrome
Genes: YWHAE

## Inadequate Personality
Genes: SLC6A4

## Fatal Infantile Mitochondrial Cardiomyopathy
Genes: SDHD

## Idiopathic Anaphylaxis
Genes: KIT

## Intraosseous Well Differentiated Osteosarcoma
Genes: CDK4, MDM2

## Schopf-Schulz-Passarge Syndrome (Disorder)
Genes: WNT10A

## Functional Mitral Regurgitation
Genes: DCN, WDR20

## Acute Pericarditis
Genes: SMUG1, TNFRSF1A

## Fraser Syndrome
Genes: FRAS1, FREM2, GRIP1

## Bacterial Diarrhoea
Genes: CD14, CRP, TNFRSF11B

## Absent Fourth Finger Distal Interphalangeal Crease
Absence of the distal interphalangeal flexion creases of the fourth finger. (Human Phenotype Ontology, HP_0005780)
Genes: RBBP8

## Cranial Fasciitis
Genes: CTNNB1, USP6

## Benign Cystic Nephroma
Genes: DICER1, ESR1, PGR

